# systemic scleroderma

Organism: Xenopus tropicalis
Source: Alliance of Genome Resources disease annotations
Evidence codes: IEA electronic annotation

A scleroderma that is characterized by fibrosis (or hardening) of the skin and major organs, as well as vascular alterations, and autoantibodies.

Associated genes (81):
- ace (angiotensin I converting enzyme): marker via orthology, IEA based on ACE (Hsa)
- adamts13 (ADAM metallopeptidase with thrombospondin type 1 motif 13): marker via orthology, IEA based on ADAMTS13 (Hsa)
- agt (angiotensinogen): marker via orthology, IEA based on AGT (Hsa)
- anxa5 (annexin A5): implicated via orthology, IEA based on ANXA5 (Hsa)
- arpc2 (actin related protein 2/3 complex subunit 2): marker via orthology, IEA based on ARPC2 (Hsa)
- bank1 (B cell scaffold protein with ankyrin repeats 1): implicated via orthology, IEA based on BANK1 (Hsa)
- bdnf (brain-derived neurotrophic factor): marker via orthology, IEA based on BDNF (Hsa)
- c3 (complement C3): marker via orthology, IEA based on C3 (Hsa)
- cav1 (caveolin 1): marker via orthology, IEA based on CAV1 (Hsa) | implicated via orthology, IEA based on CAV1 (Hsa)
- ccl20 (C-C motif chemokine ligand 20): marker via orthology, IEA based on CCL20 (Hsa)
- ccl20.2 (C-C motif chemokine 20 gene 2): marker via orthology, IEA based on CCL20 (Hsa)
- ccl20a (C-C motif chemokine 20): marker via orthology, IEA based on CCL20 (Hsa)
- ccl4 (C-C motif chemokine ligand 4): marker via orthology, IEA based on CCL3 (Hsa), CCL4 (Hsa)
- ccr6 (chemokine (C-C motif) receptor 6): marker via orthology, IEA based on CCR6 (Hsa)
- cd86 (T-lymphocyte activation antigen CD86): implicated via orthology, IEA based on CD86 (Hsa)
- cfb (complement factor B): marker via orthology, IEA based on CFB (Hsa)
- clu (clusterin): marker via orthology, IEA based on CLU (Hsa)
- col1a1 (collagen, type I, alpha 1): marker via orthology, IEA based on COL1A1 (Hsa)
- col3a1 (collagen, type III, alpha 1 (Ehlers-Danlos syndrome type IV, autosomal dominant)): implicated via orthology, IEA based on Col3a1 (Mmu)
- cp (ceruloplasmin (ferroxidase)): marker via orthology, IEA based on CP (Hsa)
- cxcl10 (C-X-C motif chemokine ligand 10): marker via orthology, IEA based on CXCL10 (Hsa)
- cxcl16 (C-X-C motif chemokine ligand 16): marker via orthology, IEA based on CXCL16 (Hsa)
- cxcl9 (C-X-C motif chemokine ligand 9): marker via orthology, IEA based on CXCL10 (Hsa)
- cxcr3.2 (C-X-C motif chemokine receptor 3 gene 2): marker via orthology, IEA based on CXCR3 (Hsa)
- edn1 (endothelin 1): marker via orthology, IEA based on EDN1 (Hsa)
- eln1 (tropoelastin 1): implicated via orthology, IEA based on ELN (Hsa)
- esr1 (estrogen receptor 1): implicated via orthology, IEA based on ESR1 (Hsa)
- esr2 (estrogen receptor 2): implicated via orthology, IEA based on ESR2 (Hsa)
- f11r (F11 receptor): marker via orthology, IEA based on F11R (Hsa)
- f2 (coagulation factor II, thrombin): marker via orthology, IEA based on F2 (Hsa)
- fbn1 (fibrillin 1): implicated via orthology, IEA based on FBN1 (Hsa), Fbn1 (Mmu); IEA based on FBN1 (Hsa)
- fli1 (Fli-1 proto-oncogene, ETS transcription factor): implicated via orthology, IEA based on Fli1 (Mmu)
- flt4 (fms related tyrosine kinase 4): marker via orthology, IEA based on FLT4 (Hsa)
- fosl2 (FOS-like antigen 2): implicated via orthology, IEA based on Fosl2 (Mmu)
- gpx3 (glutathione peroxidase 3): marker via orthology, IEA based on GPX3 (Hsa)
- gstm1 (glutathione S-transferase mu 1): implicated via orthology, IEA based on GSTM1 (Hsa)
- hgf (hepatocyte growth factor): marker via orthology, IEA based on HGF (Hsa)
- hmgb1 (high mobility group box 1): marker via orthology, IEA based on HMGB1 (Hsa)
- hnrnpl (heterogeneous nuclear ribonucleoprotein L): implicated via orthology, IEA based on HNRNPL (Hsa)
- ifng (interferon gamma): implicated via orthology, IEA based on IFNG (Hsa)
- il13ra1 (interleukin 13 receptor subunit alpha 1): implicated via orthology, IEA based on IL13RA1 (Hsa)
- il1b (interleukin 1 beta): implicated via orthology, IEA based on IL1B (Hsa)
- il1r1 (interleukin 1 receptor type 1 gene 1): implicated via orthology, IEA based on IL1R1 (Hsa)
- il27ra (interleukin 27 receptor subunit alpha): marker via orthology, IEA based on IL27RA (Hsa)
- il6 (interleukin 6): marker via orthology, IEA based on IL6 (Hsa)
- jam3 (junctional adhesion molecule 3): marker via orthology, IEA based on JAM3 (Hsa)
- kdr (kinase insert domain receptor): marker via orthology, IEA based on KDR (Hsa)
- LOC100489735 (matrix metalloproteinase-18): marker via orthology, IEA based on MMP3 (Hsa) | implicated via orthology, IEA based on MMP3 (Hsa)
- LOC100491214 (matrix metalloproteinase-18): marker via orthology, IEA based on MMP3 (Hsa) | implicated via orthology, IEA based on MMP3 (Hsa)
- LOC100491968 (complement C3): marker via orthology, IEA based on C3 (Hsa)
- LOC100492134 (complement C3): marker via orthology, IEA based on C3 (Hsa)
- LOC100492966 (A.superbus venom factor 1): marker via orthology, IEA based on C3 (Hsa)
- LOC100494743 (intercellular adhesion molecule 5): marker via orthology, IEA based on ICAM1 (Hsa)
- LOC100494903 (intercellular adhesion molecule 5): marker via orthology, IEA based on ICAM1 (Hsa)
- LOC100497762 (complement C3): marker via orthology, IEA based on C3 (Hsa)
- LOC100497914 (complement C3): marker via orthology, IEA based on C3 (Hsa)
- LOC101734099 (complement C3): marker via orthology, IEA based on C3 (Hsa)
- LOC105946710 (C-C motif chemokine 4 homolog): marker via orthology, IEA based on CCL3 (Hsa), CCL4 (Hsa)
- LOC105946938 (interleukin-1 beta-like): implicated via orthology, IEA based on IL1B (Hsa)
- LOC108646250 (complement C3): marker via orthology, IEA based on C3 (Hsa)
- lta (lymphotoxin alpha): implicated via orthology, IEA based on LTA (Hsa)
- mhc2-daa (major histocompatibility complex, class II, DA alpha): implicated via orthology, IEA based on HLA-DQA1 (Hsa)
- mmp1 (matrix metallopeptidase 1): marker via orthology, IEA based on MMP1 (Hsa)
- mmp9.2 (matrix metallopeptidase 9 gene 2): implicated via orthology, IEA based on MMP9 (Hsa)
- muc1 (mucin 1, cell surface associated): marker via orthology, IEA based on MUC1 (Hsa)
- ngf (nerve growth factor): marker via orthology, IEA based on NGF (Hsa)
- notch4 (notch 4): implicated via orthology, IEA based on NOTCH4 (Hsa)
- pecam1 (platelet and endothelial cell adhesion molecule 1): marker via orthology, IEA based on PECAM1 (Hsa)
- ptgs2 (prostaglandin-endoperoxide synthase 2): marker via orthology, IEA based on PTGS2 (Hsa)
- ptpn22 (protein tyrosine phosphatase non-receptor type 22): implicated via orthology, IEA based on PTPN22 (Hsa)
- rbp4 (retinol binding protein 4): marker via orthology, IEA based on RBP4 (Hsa)
- selenop1 (selenoprotein P1): marker via orthology, IEA based on SELENOP (Hsa)
- serpine1 (serpin peptidase inhibitor, clade E (nexin, plasminogen activator inhibitor type 1), member 1): marker via orthology, IEA based on SERPINE1 (Hsa)
- serpinf2 (serpin peptidase inhibitor, clade F (alpha-2 antiplasmin, pigment epithelium derived factor), member 2): marker via orthology, IEA based on SERPINF2 (Hsa)
- slc11a1 (solute carrier family 11 member 1): implicated via orthology, IEA based on SLC11A1 (Hsa)
- stat4 (signal transducer and activator of transcription 4): implicated via orthology, IEA based on STAT4 (Hsa)
- tgfbr1 (transforming growth factor beta receptor I): implicated via orthology, IEA based on Tgfbr1 (Mmu)
- vegfa (vascular endothelial growth factor A): marker via orthology, IEA based on VEGFA (Hsa)
- vegfb (vascular endothelial growth factor B): marker via orthology, IEA based on VEGFA (Hsa)
- vwf (von Willebrand factor): marker via orthology, IEA based on VWF (Hsa)
- XB22062350 (provisional ortholog of N-acetyltransferase 2): implicated via orthology, IEA based on NAT2 (Hsa)

Further genes annotated to more specific terms (21):
adipoq cenpc ctss fcgr1 fcrla fcrlb il10 irak1 jak2 LOC100485927 LOC100494132 LOC100494460 LOC116406716 LOC116406858 LOC116406860 tap1 tap2 tlr2 top2a wrn XB5960289

Identifier: DOID:418
Synonyms: progressive scleroderma; progressive systemic sclerosis; scleroderma syndrome; systemic sclerosis
Parent terms: is a scleroderma
Child terms with annotated genes: limited scleroderma (9); diffuse scleroderma (26)
